GO term: phosphoribosylaminoimidazolecarboxamide formyltransferase activity
Species: Saccharomyces cerevisiae S288C
Database: Gene Ontology annotations
Description: Catalysis of the reaction: 10-formyltetrahydrofolate + 5'-phosphoribosyl-5-amino-4-imidazolecarboxamide = tetrahydrofolate + 5'-phosphoribosyl-5-formamido-4-imidazolecarboxamide.
Identifier: GO:0004643
Parent terms: is a hydroxymethyl-, formyl- and related transferase activity
Aspect: molecular function
Evidence codes: IBA biological aspect of ancestor; IDA direct assay; IEA electronic annotation; IMP mutant phenotype; RCA reviewed computational analysis

Genes annotated directly (2):
- ADE17 (bifunctional phosphoribosylaminoimidazolecarboxamide formyltransferase/IMP cyclohydrolase ADE17): enables, IDA PMID:10877846; IMP PMID:9143321; IEA; IBA; 4 more
- ADE16 (bifunctional phosphoribosylaminoimidazolecarboxamide formyltransferase/IMP cyclohydrolase ADE16): enables, IDA PMID:10877846; IMP PMID:9143321; IEA; IBA; 4 more
